Organism: Rattus norvegicus
Source: Rat Genome Database Pathway Ontology annotations
Evidence codes: IDA direct assay; ISO sequence orthology

Genes annotated directly (35):
- Dhx29 (DExH-box helicase 29): ISO PMID:21427765
- Eif1: ISO PMID:24499181
- Eif1a: ISO PMID:24499181
- Eif1ax: ISO PMID:24499181
- Eif2b1: ISO PMID:22815232
- Eif2b2: ISO PMID:22815232
- Eif2b3: ISO PMID:22815232
- Eif2b4: ISO PMID:22815232
- Eif2b5: ISO PMID:22815232
- Eif2s1: ISO PMID:22815232; ISO PMID:24499181
- Eif2s2: ISO PMID:22815232; ISO PMID:24499181
- Eif2s3: ISO PMID:22815232
- Eif3a: ISO PMID:24499181
- Eif3b: ISO PMID:24499181
- Eif3c: ISO PMID:24499181
- Eif3d: ISO PMID:24499181
- Eif3e: ISO PMID:24499181
- Eif3f: ISO PMID:24499181
- Eif3g: ISO PMID:24499181
- Eif3h: ISO PMID:24499181
- Eif3i: ISO PMID:24499181
- Eif3j: ISO PMID:24499181
- Eif3k: ISO PMID:24499181
- Eif3l: ISO PMID:24499181
- Eif3m: ISO PMID:24499181
- Eif4a1: ISO PMID:21427765; ISO PMID:24450646
- Eif4a2: ISO PMID:21427765; ISO PMID:24450646
- Eif4b: ISO PMID:21427765
- Eif4e: ISO PMID:24499181
- Eif4g1: ISO PMID:22815232
- Eif4g2: ISO PMID:22815232; ISO PMID:24499181
- Eif4h: ISO PMID:21427765
- Eif5: IDA PMID:8464924
- Eif5b: ISO PMID:24499181
- Pabpc1 (poly(A) binding protein, cytoplasmic 1): ISO PMID:22815232; ISO PMID:24499181

Pathway: translation initiation pathway
Translation initiation is the first, the rate-limiting and the most regulated step of translation. It involves the formation of a scanning- competent small ribosomal subunit. Upon finding the initiation codon, scanning is stopped, the large 60S subunit joins, and an elongation-competent 80S ribosome is formed.
Identifier: PW:0000580
Parent terms: part of translation pathway
